Organism: Homo sapiens
Source: Probes & Drugs

Targets (8):
- DRD1 (dopamine receptor D1): biochemical pActivity 5.76; cellular pActivity 7.35
- DRD2 (dopamine receptor D2): biochemical pActivity 7.72; cellular pActivity 6.94
- DRD3 (dopamine receptor D3): biochemical pActivity 7.86
- DRD4 (dopamine receptor D4): biochemical pActivity 7.86
- DRD5 (dopamine receptor D5): biochemical pActivity 7.86
- HTR1A (5-hydroxytryptamine receptor 1A): biochemical pActivity 7.4; cellular pActivity 7.35
- HTR2A (5-hydroxytryptamine receptor 2A): cellular pActivity 6.94
- TH (tyrosine hydroxylase): biochemical pActivity 4.38

Compound: PD129363
